Compound: cyclophosphamide
Species: Homo sapiens
Database: DSigDB
Evidence: approved drug, PubChem bioassay activity

Targets (6):
- CYP2C19 (cytochrome P450 family 2 subfamily C member 19)
- CYP2C9 (cytochrome P450 family 2 subfamily C member 9)
- CYP1A2 (cytochrome P450 family 1 subfamily A member 2)
- CYP3A4 (cytochrome P450 family 3 subfamily A member 4)
- CBX1 (chromobox 1): Potency 0.006 uM
- CYP2D6 (cytochrome P450 family 2 subfamily D member 6 (gene/pseudogene))
